Organism: Mus musculus
Source: miEAA, GO Annotations indirect mature

microRNAs (1):
mmu-miR-30e-5p

microRNA set: cysteinyl-tRNA aminoacylation (GO:0006423)
